# E4F1 (E4F transcription factor 1)

Organism: Homo sapiens
Source: ChEA3 tissue library, circulatory
Content: genes co-expressed with the factor in samples of this tissue

Co-expressed genes (300):
CEP131, PEX10, CTDP1, TAF6L, MIIP, NELFB, ZGPAT, POLRMT, SPATA2L, SLC66A2, ENDOG, LRRC14, RPUSD1, GPS1, AXIN1, FPGS, DUS1L, BRAT1, NUBP2, PUF60, KATNB1, MRPL38, LRRC45, WRAP73, ELMO3,
SELENOO, CXXC1, C1orf159, DHX34, SLC66A1, TRABD, PTGES2, ENKD1, FBXW5, DEF8, ATG4B, PPP1R16A, MACROD1, ZBTB48, TARBP2, LRFN4, NMRAL1, CAPN10, SIRT7, TBL3, SSNA1, DUS3L, GPATCH3, INTS11, ADCK5,
FBXL14, THAP4, EDC4, MCAT, GFER, MRPS34, RAC3, LRWD1, ZNF787, KLHL17, NDUFV1, SPR, STK11IP, RBM38, RGS19, FDXR, DDX54, SLC25A10, SLC25A39, RITA1, CSNK1G2, UQCRC1, SPOUT1, MRGBP, ADAT3,
TCF25, NOSIP, PRMT7, OGFOD3, ZBTB17, ALKBH4, DDX28, FZR1, BRMS1, PRMT1, CYC1, UCKL1, CLUH, CPSF4, TNIP2, ZNF335, PEX16, MRPL28, ESS2, TUBGCP2, CCDC22, DGCR6L, STK32C, NTHL1, FBF1,
COMTD1, DRG2, GNB1L, C8orf82, TELO2, NR2F6, NOL12, TNK1, PUSL1, TRIM28, CHMP1A, COQ9, DECR2, DOHH, DRC4, RNF126, FO538757.1, SH3GLB2, GAS2L1, ADRM1, CCHCR1, FRMD8, RCE1, RASSF7, PLEKHM2,
SAC3D1, SARS2, HMG20B, GALE, SLC4A2, ESRRA, POLD1, ANTKMT, ZNF205, PRPF6, ZNF446, TSEN54, TMEM54, TMEM86B, BOP1, HYAL3, CROCC, ELFN2, ABHD16B, SCRIB, TMUB1, TSNARE1, ZNF837, PAOX, RUVBL2,
PPCDC, FBXO17, SCO2, ZDHHC12, QTRT1, THOP1, WDR18, MBD3, ZNF696, ARMC6, TMEM161A, CENPB, AAMP, MAPK11, NEURL4, TPGS1, FASTKD4, ELAC2, RILP, YJU2, UCK1, ZNF408, NADK, RBM42, GRK6,
KPTN, PPM1J, NDUFS8, UBL4A, RNF220, MYG1, NOC4L, GCAT, DHX30, CDC34, PEX14, ARMC5, ARHGAP39, FCSK, PHB1, ACD, CNIH2, LLGL1, ZNF775, SLC52A2, AURKAIP1, ZFTRAF1, STK11, PPAN, POLR2E,
IDH3B, OGFOD2, RHOT2, TRAF4, NSMF, WDR46, IDH3G, SLC75A1, PDF, TEX264, SNX8, ANKRD23, TMEM177, SNORC, GPKOW, MUTYH, CTU2, RPUSD2, NAPRT, ATAD3A, WASH7P, RBM10, RHBDL1, PPP2R1A, ANKRD54,
NME3, TSEN34, GLI4, RABL6, C1QTNF12, ZNF511, ARMC7, PPP4C, ALYREF, GLTPD2, KIAA2013, TAFAZZIN, EIF3G, FAM229A, CPTP, SMPD2, DGKZ, NLE1, ADISSP, SH2B2, ANAPC2, SLC27A4, COMMD5, MTG1, TMEM102,
ADCK2, RABEP2, PRR7, AMDHD2, EXOC3, TRADD, PANK4, CCDC106, DNASE1L2, PLEKHJ1, TOP1MT, XAB2, FAM174C, ZMYND19, SLX9, POMGNT2, CCDC17, CACTIN, SH3GL1P3, PAXX, ARRDC1, R3HCC1, WASH3P, DVL1, BCAT2,
ACADS, MAF1, BORCS8-MEF2B, TRMT2A, TRAP1, URAHP, CNTROB, FASTK, PAQR6, UBAC1, SDHAF1, FBXL6, DND1, RPS6KA4, F12, ASIC3, TUFM, TMEM222, ATP6V0E2, ZNF707, HGS, ACTL10, THOC6, SYNGR2, PNKP
